# positive regulation of L-methionine import across plasma membrane

Organism: Schizosaccharomyces pombe
Source: Gene Ontology annotations
Aspect: biological process
Evidence codes: IMP mutant phenotype

Any process that activates or increases the frequency, rate or extent of L-methionine import across plasma membrane.

Genes annotated directly (1):
- tsc1 (Rheb GAP, hamartin Tsc1): involved in, IMP PMID:17556368

Identifier: GO:1905626
Parent terms: is a positive regulation of organic acid transport; is a positive regulation of transmembrane transport; is a positive regulation of amino acid transport; is a regulation of L-methionine import across plasma membrane
Regulates: positively regulates L-methionine import across plasma membrane
